regulation of toll-like receptor signaling pathway
Homo sapiens, Harmonizome dataset GO Biological Process Annotations

Any process that modulates the frequency, rate, or extent of toll-like receptor signaling pathway. (Gene Ontology, GO_0034121)

Link: http://amigo.geneontology.org/amigo/term/GO:0034121
Set type: biological process
Association: gene-biological process associations from curated gene annotations
Measurement: association by literature curation

Genes (35):
BIRC3, ACOD1, RSAD2, NR1D1, TLR9, PIK3AP1, BIRC2, LYN, PELI1, NR1H3, PDPK1, NOD2, ARRB2, LTF, GFI1, BPIFB1, IRAK3, MOG, IRF1, LBP, F2RL1, RAB7B, TLR2, TNFAIP3, TLR5,
IRF7, CACTIN, TLR3, NFKBIL1, NLRP6, TYRO3, IRF4, DAB2IP, TIRAP, LGR4
